Set: Photosensitive epilepsy
Species: Homo sapiens
Database: Enrichr library Rare Diseases AutoRIF Gene Lists
Set type: genes associated with a disease
Resource: https://amp.pharm.mssm.edu/geneshot/

Genes (229):
CPE DPT APOE KCNB1 RHO MGAT1 POMC NOS2 SRC WWOX SCN9A TLE5 PAH AIDA STAM RDX OTUD7A MEST ALDH5A1 RP2 C9orf72 CBLC ABR MMUT KCNMA1
STAR THPO CLN6 CNTNAP2 FOXG1 MSN CPD GRP SRR CNR1 F2 KCNN3 MTOR ARC GRIN2A F8 CREBBP DARS1 VAMP2 SCN1A LSS BORA NAV1 RAN CYP2C8
SCN1B SCARB2 SMS BID PARP1 BRD2 RPS6KA3 CSTB GABRA1 ALDH7A1 MT3 CLU CDKL5 NOTO TNR CA2 SCTR MMACHC KCNN2 CPNE6 ATP1A2 THY1 MTM1 UGT8 ADSL
GLRB HPX TRPM1 SCT PARL NPS CAMK2D TRPM2 CAD NES TBC1D24 ALDH4A1 KY HCN2 PRRT2 CLCN1 MAK GABRB3 TST SCNM1 GPHN CA1 MARCO ARHGEF9 GDNF
SSB AGA EPM2A GPI KCNA1 BDNF PEPD NRAS ARHGEF1 GFAP BOLL SLC6A5 F3 SRI TRPC4 SLC29A3 PTPN5 GABRD ECD VDAC2 PRL TRPV1 SYN1 SCN4A FH
PDC ALPL EGR3 THRB LIN7A BCL2 POLL PLA2G6 EGR2 F5 MAPK1 BRAT1 IL1RAPL1 CARS1 CHRNA7 SLC17A6 ATM FMR1 SLC30A8 GRM4 GTF2I CHAD FAN1 CA3 TECTA
PRKN GLRA1 POLI SLC25A16 ANK2 NEUROG2 SPR SLC1A1 NEDD4 SLC6A13 GALE MGAT2 AVP CHD2 LGI1 SCLY TNF AVIL GRM5 GOSR2 CBLIF SACS BSG KLF13 CAST
FOS MAG PHOX2B MAL NEDD4L ERG ADORA1 BAX ADA PPOX CIC SELENOP SV2A CCK LPP MAP2 COIL EPRS1 SLA PLPBP CHAT SLC6A12 BRCA1 C3 NTS
AHR RHOA C6 BAD UST TRIO SNAP25 HRC MBP SLC30A3 ADO PALM NDRG4 FST KCNQ2 EGR1 CACNG2 NAGS ELF4 BCR KAT6A BABAM2 REN ADM GABRA6
KCNN1 PNPO CCS MECP2
